PGK1P2 (phosphoglycerate kinase 1, pseudogene 2)
Homo sapiens, LncTarD

Positively regulated targets (1):
- PGK1 (phosphoglycerate kinase 1): Pre-eclampsia, ceRNA(miR-330-5p), angiogenesis(+);glucose metabolic process(+); PMID 30177069
